Gene list: OE19
Species: Homo sapiens
Database: Harmonizome dataset CCLE Cell Line Gene Expression Profiles
Set type: cell line
Association: gene-cell line associations by differential expression of gene across cell lines
Measurement: gene expression by microarray

High expression (590):
OSBPL7, DBF4B, VSIG2, MYH4, MUC5B, DNPH1, FUT2, GRB7, MRPL14, REG4, P3H4, PGAP3, PRKAG1, JUP, CEP76, CTSE, PCYT2, LOC113230, FCHO1, CANT1, UGT1A6, PPFIA3, NPDC1, NELFB, CAPN5,
HDHD3, TEF, ERBB2, FRMD3, ALDH3A1, TMEM63B, CDC42EP5, SAP25, SEH1L, RRBP1, EIF1, FOXP4, CYP4F12, C9orf152, IDUA, KCNE3, ARHGAP27, RAB40B, RAP1GAP, YIPF3, TMEM45B, PPP2R5D, PRODH, PLCD3, MRPS18A,
POLR1C, COQ8A, EVX1, MIEN1, PLEKHG6, SUCLG2, PTGES2, GPX2, PSAPL1, CA13, APOBEC1, BTNL8, SHISA6, C6orf132, CYP2S1, KLHDC3, ABO, AQP5, RALBP1, PSMG2, RAB25, SLCO2B1, ARF3, UNC93B1, MGST2,
ACO2, MRPL2, TTC41P, KLC4, SLC9A2, SHB, S100A5, TSPO2, HSDL2, PHGR1, HSD11B2, ZDHHC8BP, C2CD4A, CNGB3, UNC5CL, LRSAM1, EPN3, AQP6, AFG3L2, SEMA4G, GLB1L2, SULT2B1, PCSK7, SULT1B1, GGTLC1,
STARD10, HR, LRP5, MIB2, FLJ20712, CDC42EP4, CACNA1H, TMEM54, AGFG2, ZDHHC12, TROAP, SLC26A9, MUC6, PLEKHM1, C2orf72, CRACR2B, SLC9A3, CDC5L, VAPA, SPIRE2, TFEB, PLA2G2A, PPA2, KDF1, SURF6,
DENND1A, PNPLA2, NSMF, SAMD10, ZNF787, ALDH9A1, SNTN, NAPG, PSORS1C2, PAQR8, GCOM1, PRSS3, PLA2G4F, CIMIP2C, TRAPPC6A, PMM1, CAPN8, SRC, UPK1A, AGR2, ACE, ZBTB7B, LTBP4, OARD1, FOXA3,
TUBA1C, CCK, CDC42BPG, ITPKA, CATSPERB, LYZL4, MGAT3, ZSCAN10, PGC, RNF133, TST, NHERF4, GRIN1, CLIP2, SNU13, LAD1, PRR15L, POF1B, TSKU, RALYL, MAPRE3, TBC1D10A, EFNA3, CLRN3, HABP2,
CDC42EP1, FRK, ETHE1, FA2H, ERN2, DGKQ, ACOT11, EP300, FAM120A, LPAR2, MRPS10, TTC13, RASEF, CHRM1, KCNT1, GSTP1, GSK3A, BYSL, HIP1R, PRR15, GRIN2D, TMEM52, RAB4A, DGAT2, ABCC3,
KCNQ1, HOXC12, CORO1B, HIRA, TMEM62, TCN1, OAS1, SH3GLB2, PIAS3, MDFI, ADAP1, PHLDB3, SLC28A3, USP26, MRPL50, GFUS, COMT, SYT5, DGCR2, ALDH1B1, HGD, GALNT12, SRF, CDHR5, ATP5MC1,
CNNM1, CLPTM1, AK8, ANXA10, PAK1, RIPK3, ATP13A2, CCDC70, TRAV9-2, HSD11B1L, TIRAP, MYO1A, GRK5, SUCLG1, TRAPPC8, SLC35C1, STRN4, GLYCTK, TOMM6, ACAA1, AP1B1, DEGS2, SYTL2, IMPA2, PRLHR,
DESI1, B4GALNT3, PPP1R37, ARFIP2, SAPCD2, MEA1, GIPC1, CCDC83, SPINK4, DAB2IP, ZBTB7A, LRRC75B, ALG5, CYP4F2, DOLPP1, PPP2R2A, TSEN2, UAP1L1, ZFP36, DDA1, UBR2, SLC27A4, SLC9A1, RSPH1, DCST1,
USH1C, PPP4R1L, SLC25A25, DSTN, SLC25A1, TRIM3, SLC31A1, TPPP3, PIP5K1B, RSAD1, B3GNT3, MROH6, AMBRA1, ZDHHC20, AQP2, LRCH1, ZFP36L2, KIF12, TMEM63A, NCR2, PHETA1, COX10, CC2D1A, DACT2, ZNF865,
UGT8, ETFB, LRFN1, TMEM250, GMDS, SPPL2B, RGS5, SLC5A1, FAM3D, SEC16A, F5, RRP36, NECTIN2, SACK1E, SYNGR2, BIN1, FSIP2, CBLC, PTGR1, SPATA3, IGFL2, SLC1A5, OTUB2, IYD, HID1,
LRRC56, ANG, PDK2, KCTD21, GUCA2A, CDH17, FANCD2OS, SCYL3, MCF2L, CA3, LYZ, GHDC, L3MBTL2, PEX26, PPP1R16A, NFE2L2, AKAP1, SH3YL1, COA4, PGAP2, TSPAN15, EPN1, SLC35B2, NOTUM, LOC339352,
SLC45A3, TNFSF15, CEMIP2, PKP3, OVGP1, EPHX2, MAPKAPK5, CORO2A, ADAM11, SOHLH1, GDA, UBR4, RETNLB, S100P, H1-7, MAP2K4, PRDM7, PHF5A, MAD2L1BP, FOXQ1, NPB, FSAF1, MICALL2, ZNF526, TJAP1,
BLVRB, PLEKHS1, C4BPA, CREG2, VILL, MGC27382, SLC22A14, SNTB1, CILP2, TFF1, FFAR4, NDOR1, RASSF7, BAIAP2L2, NECTIN1, SH3BGRL2, LGALS4, PRUNE1, SLC45A4, NDUFA3, ABCA2, MICU2, G6PC2, CAPZA3, CUL7,
SNRPB2, RNPEPL1, DQX1, CHDH, S100A14, CLYBL, IL22RA1, SMPDL3A, ZCRB1, ARHGEF16, OVOL2, SLC44A4, EI24, RNASE4, LOC284933, DNAJC22, GIPR, RHBDL1, WWP1, SLC9A3-OT1, SULT1E1, TBCC, ZNF792, GRTP1, SLC5A10,
BICRAL, RBBP8NL, TDH, DCXR, USP54, SEBOX, SLC12A9, ZNF579, FBXW5, ZMYND19, LRRC3, FLJ30679, VAV2, NEK6, TRAV40, MED20, SLC15A1, BSPRY, VEGFA, MYH14, PTGDS, TEX26, ARMC7, ABHD17C, ADH4,
PRXL2B, SGK2, SLC16A5, ADGRF4, HAR1A, TNNI3, CALCOCO2, CTAG2, TPRN, LINC02716, PIWIL1, AKR1B10, SMIM24, ATP2C2, CEBPG, EPHB3, MPPE1, SLC7A7, GCLC, GALNT8, ST3GAL1, TSLIG3C, ODAM, UTS2R, PCDHGC5,
TOLLIP, KAT2A, PNKD, LRRC31, KRT6B, ITIH2, TRAK1, PSMD5, TMPRSS4, ARHGAP32, RALGPS1, CBX8, LIPE, GUCD1, HPYR1, TAC3, HMGCS2, FOXO4, IGSF8, ZNF318, C1orf210, MUC1, KLF4, NADK, BTBD2,
NELFCD, CNPY3, IL17RB, EPS8L3, PYCR1, GPD1, C1orf159, PARP16, ATP1B1, HDGF, AP1S1, FFAR2, SLC6A19, DHRS7B, GATAD2A, SMAD6, LOC100129034, PRSS12, MCUR1, MRPL24, POU2AF2, EPHX3, ASB13, PTK6, VSIG10L,
GRIP2, CAPN9, FXYD3, FRAT2, POLR3H, DKK4, RIDA, AKR1C4, TMEM97, BCAS1, XPO5, MAP2K3, TM4SF5, CEACAM3, IFT20, EVI5L, ACOD1, NADSYN1, AZGP1, NQO1, ANKMY2, CYP3A5, RANGAP1, SFT2D2, LPCAT4,
CILK1, MMP15, BBS1, RABL6, CDS1, ARRDC1, HTR1D, AP1AR, ZNF683, RBMY3AP, TMEM92, PEX11G, HNF4A, CCDC9, PPFIBP2, TTR, POU2AF3, MPST, ITLN1, ZDHHC24, KCNK10, ZFP41, CCSER1, GRHL3, SGSM1,
UBAC2, LRRC66, ZNF574, HAP1, GALM, SUCLA2, FAM3B, HSD17B4, TRIM14, EFNA2, PAFAH2, SLC5A2, LNX2, AKT1S1, GJD4

Low expression (301):
SMAD2, POLK, TMEM167A, BDP1, SCAF11, SLC38A2, RAD17, PPWD1, BNIP2, TMCO2, ARID2, CETN3, PTCD2, OXCT1, UBE2D2, GPBP1, BLMH, TRIM23, BBX, SLC25A53, KIF2A, TMEM237, TMEM131L, ADH5, CERT1,
LRRC37B, PUS7L, CSRNP2, GNAS, TAF9, USP13, POLI, HSDL1, PRKACB, DEGS1, KRTAP3-3, PSIP1, ZNF281, ZNF615, JMJD1C, IL12A, ZNF548, POC5, DNAJB4, PTPMT1, SPMIP10, OGA, CNTN6, PELO, SEC22C,
ZMAT2, TSPYL4, CERS5, GTF2A2, PCNX4, TMEM35B, CHD1, ERCC8, PIK3C3, RNF111, C6orf62, PGBD1, IRAK4, DROSHA, ALG10B, CWC27, SH3GL1P2, GFM2, CCDC127, NUP107, RCOR3, RFESD, RASA1, SETD9, TCEAL9,
RECQL, TNPO1, ZNF546, PRIMPOL, PPBPP2, ANO6, CLASP1, CDK17, LYSMD3, UBE2Q2, BTF3, SGTB, MTREX, SLF2, ZSCAN30, EPG5, ELP2, CDK7, DCTN2, TECRL, SPINDOC, RTN4, IFT38, FRMD6-AS1, DUSP14,
ANKRD37, TBCEL, ACADL, HARS2, TRAPPC13, VAMP1, RAD1, USP25, RIMOC1, LMAN2L, TNFSF4, SLC35E3, CLDND1, CBX5, LCMT1, PLEKHA8P1, ODF1, CRAMP1, NNT, ZSCAN26, GABPB1-IT1, DHX29, DSTYK, STRADA, RIOK2,
PJA2, GDF11, LINC01963, COQ10A, NDUFS4, PLPP1, SNAPC1, DDX59, BTN2A1, PPIP5K2, MBTPS1, FBXO30, ATG10, IFT56, TRAPPC11, SIRT1, SLC38A1, P3H1, JKAMP, ERAP1, REV1, CEP290, LOC100129361, PTH2R, CMTR1,
HSPA13, MOCS2, COPS8, ANKRA2, PABIR3, HAND2, MAGEB6, FAM174A, TRAF3IP2-AS1, ERBIN, RANBP6, SLC9C2, ZC3H7A, S100PBP, TCHP, GIN1, NXPE3, MGAT2, MSN, ARRDC3, ZBED8L, C2orf76, UBQLN2, NME9, SLC4A1AP,
CCNJ, C21orf91, TMEM204, UTP15, PRKD3, CSMD2, CAPNS2, RBAK, UBE2B, BTN2A2, SCD5, SOX30, MBLAC2, SSH1, COQ7, FAM220A, GTF3C3, KLRC3, NEK1, FXR1, FAM229B, KATNAL1, IER3IP1, TMEM231, DNAI7,
CLTC-IT1, SREK1IP1, ATP10D, ZFYVE16, SLF1, BAZ2B, RCBTB2, ARSK, MRPS27, BBIP1, DMAP1, LARP6, SSX2IP, C2orf69, DDX4, HMGCR, MPHOSPH9, PCP4L1, CDKN2AIP, WDR41, MED10, BRD8, MAP3K3, CNTN1, CCP110,
ERCC3, STX2, NSMCE3, ZNF614, MYL6, ZNF271P, RBPJ, PRR3, TTC33, FHL3, NSL1, ATP2C1, SH2D6, COX4I2, SLC4A7, BEAN1, PCTP, KRTAP1-3, STK17A, ZNF304, ZC3HAV1, EIF2AK2, ODAD4, ZNF397, LNPEP,
AGGF1, SNX25, LOC283856, DDX50, ZNF182, CDC42EP3, RYR3, UBLCP1, KCTD7, ZNF684, NOCT, ZRSR2, TRIM39, MYO5A, CCNT1, ZDHHC17, MED13L, RUNDC3B, FSIP1, ZNF12, KRABD4, SRGAP2, ZCCHC9, C5orf34, RNF217-AS1,
FAABTP, YEATS2, ZKSCAN4, MSH3, KCTD10, EIF1AD, KNTC1, STAM2, BAG2, COQ5, SECISBP2L, TUBA1A, MRPL28, RNF166, YTHDC2, LRRC8D, CFAP97, KLHL12, CLHC1, SCAMP1, ELOVL5, ATP11C, HCG4B, CCNH, DENR,
TTL
